Organism: Homo sapiens
Source: Enrichr library BioPlex 2017
Set type: proteins that physically interact with the named protein or belong to its complex
Resource: http://bioplex.hms.harvard.edu/

Genes (42):
ABCG8, ADGRG5, ADIPOR1, CC2D1A, CD320, CDC50B, CDC6, EFNB2, ENTREP3, EPHA4, EPHA5, FGFR1, FGFR2, GABARAP, GOLGA7, GPM6A, GPR141, GPR21, LGALS9, LGALS9C, LMAN2L, LPAR1, LRRC8B, MANSC1, MAP1LC3B2,
NDFIP1, NDFIP2, NOTCH3, PI4K2A, RDH14, RNF13, RNF149, SNX17, SPPL2B, STX6, TACR1, TMEM171, TNFRSF10B, TRHDE, TSPAN2, UGCG, ZDHHC9

Gene list: TSPAN3
